Organism: Homo sapiens
Source: Enrichr library Rare Diseases AutoRIF Gene Lists
Set type: genes associated with a disease
Resource: https://amp.pharm.mssm.edu/geneshot/

Genes (25):
- ABO (ABO, alpha 1-3-N-acetylgalactosaminyltransferase and alpha 1-3-galactosyltransferase)
- ACD (ACD shelterin complex subunit and telomerase recruitment factor)
- AMT (aminomethyltransferase)
- CCL5 (C-C motif chemokine ligand 5)
- CCR4 (C-C motif chemokine receptor 4)
- CCR5 (C-C motif chemokine receptor 5)
- CD4 (CD4 molecule)
- CFP (complement factor properdin)
- EPCAM (epithelial cell adhesion molecule)
- ICAM1 (intercellular adhesion molecule 1)
- ITCH (itchy E3 ubiquitin protein ligase)
- KIT (KIT proto-oncogene, receptor tyrosine kinase)
- LCT (lactase)
- MBP (myelin basic protein)
- MUC1 (mucin 1, cell surface associated)
- MUC5AC (mucin 5AC, oligomeric mucus/gel-forming)
- NGF (nerve growth factor)
- PRG2 (proteoglycan 2, pro eosinophil major basic protein)
- RNASE3 (ribonuclease A family member 3)
- SACS (sacsin molecular chaperone)
- SAG (S-antigen visual arrestin)
- SLK (STE20 like kinase)
- SPP1 (secreted phosphoprotein 1)
- TLR4 (toll like receptor 4)
- URAHP (urate (hydroxyiso-) hydrolase, pseudogene)

Gene list: Vernal keratitis
